microRNA set: Nkx2-5
Species: Mus musculus
Database: miEAA, miRTarBase mature

microRNAs (1):
mmu-miR-125b-1-3p
